endoplasmic reticulum membrane fusion
Danio rerio, Gene Ontology annotations

The joining of 2 or more lipid bilayer membranes that surround the endoplasmic reticulum.

Identifier: GO:0016320
Synonyms: ER membrane fusion
Parent terms: is a endoplasmic reticulum organization; is a endoplasmic reticulum membrane organization; is a organelle membrane fusion
Aspect: biological process
Evidence codes: IBA biological aspect of ancestor

Genes annotated directly (1):
- vcpip1 (valosin containing protein (p97)/p47 complex interacting protein 1): involved in, IBA
